Compound: HET0016
Species: Homo sapiens
Database: Probes & Drugs

Targets (12):
- PTGS2 (prostaglandin-endoperoxide synthase 2): biochemical pActivity 5.64
- CYP1A2 (cytochrome P450 family 1 subfamily A member 2): biochemical pActivity 6.34
- CYP4F2 (cytochrome P450 family 4 subfamily F member 2): inhibitor; biochemical pActivity 7.86
- CYP4A11 (cytochrome P450 family 4 subfamily A member 11): inhibitor; biochemical pActivity 7.74
- CYP3A4 (cytochrome P450 family 3 subfamily A member 4): biochemical pActivity 4.18
- CYP4Z1 (cytochrome P450 family 4 subfamily Z member 1): cellular pActivity 6.22
- CYP2C19 (cytochrome P450 family 2 subfamily C member 19): biochemical pActivity 6.57
- CYP4F11 (cytochrome P450 family 4 subfamily F member 11): biochemical pActivity 7.92
- CYP2D6 (cytochrome P450 family 2 subfamily D member 6 (gene/pseudogene)): biochemical pActivity 4.08
- CYP4F12 (cytochrome P450 family 4 subfamily F member 12): inhibitor; biochemical pActivity 5.47
- CYP4F3 (cytochrome P450 family 4 subfamily F member 3): inhibitor; biochemical pActivity 7.0
- CYP2C9 (cytochrome P450 family 2 subfamily C member 9): biochemical pActivity 5.43
